Gene set: positive regulation of organelle assembly (GO:1902117)
Species: Caenorhabditis elegans
Database: WormEnrichr library Coexpression Predicted GO Biological Process 2018
Set type: genes predicted for the term from their co-expression with genes already linked to it

Genes (200):
aat-3, afd-1, ain-2, ajm-1, alg-1, ama-1, apa-2, atg-2, bug-1, cam-1, cbp-1, cdc-25.2, cdh-3, cdh-4, ced-11, ceh-20, ceh-44, cfi-1, chd-3, che-3, cht-1, clec-78, cls-3, cmtr-1, cnt-2,
coh-1, col-99, cpt-1, crb-1, csk-1, cst-2, daf-1, daf-2, daf-3, daf-8, ddr-1, deb-1, dep-1, dgn-1, dig-1, dlg-1, dpy-22, dpy-27, dys-1, ebax-1, efn-4, egl-19, egl-27, egl-30, elks-1,
emb-9, epg-5, epg-7, epi-1, F10G7.10, fmi-1, frm-1, gap-2, gck-4, gei-4, gex-2, git-1, grdn-1, hda-4, hecd-1, hgap-2, hlb-1, hmp-1, hmr-1, hpo-11, hsp-3, hst-3.2, jac-1, jmjd-3.1, klc-2,
kpc-1, lam-1, lam-2, ldb-1, let-19, let-2, let-363, let-413, let-418, let-526, let-711, let-765, let-805, lgl-1, lin-12, lin-13, lin-14, lin-17, lin-59, lrch-1, lrk-1, lrp-2, lsy-12, mab-20, madd-2,
magi-1, mel-11, mep-1, mig-10, mig-15, mig-6, mrck-1, mtm-3, myo-3, myrf-2, nhr-25, nsy-1, nurf-1, ogt-1, pac-1, par-1, pat-2, pbrm-1, pezo-1, pha-4, phkb-1, pkn-1, plx-1, plx-2, pop-1,
pqn-80, prp-8, ptp-3, ptrn-1, R09E10.5, rbc-1, rbr-2, rpm-1, sam-10, sax-3, sax-7, sca-1, sdc-3, sdn-1, sea-2, sec-16A.2, sel-2, set-16, set-26, sfa-1, shn-1, slo-1, sma-1, sma-9, snrp-200,
soap-1, sor-1, spat-3, spc-1, spt-5, sptf-3, src-1, ssl-1, sup-26, sup-37, syd-2, syg-1, syg-2, tam-1, tbc-11, ten-1, tftc-1, tln-1, toca-1, tol-1, top-2, trr-1, tub-2, uggt-1, unc-112,
unc-16, unc-33, unc-34, unc-40, unc-44, unc-45, unc-5, unc-51, unc-53, unc-68, unc-70, unc-73, unc-82, unc-83, uso-1, vab-1, vab-10, vav-1, vps-13D, vps-50, wnk-1, zag-1, zfh-2, zfp-1, zoo-1
